Organism: Homo sapiens
Source: DisGeNET, all sources
Class: Anatomical Abnormality

Score 0.1 to 0.3 (16):
CDK4, CDKN2A, CDKN2B, MC1R, MGMT, MITF, NF1, PIK3CA, MAP2K2, TERT, VHL, BAP1, POT1, SOX18, TERF2IP, ACD

Disease: Abnormality of the lymphatic system
UMLS: C4021976
